GO term: vascular endothelial growth factor production
Species: Bos taurus
Database: Gene Ontology annotations
Description: The appearance of vascular endothelial growth factor production due to biosynthesis or secretion following a cellular stimulus, resulting in an increase in its intracellular or extracellular levels.
Identifier: GO:0010573
Synonyms: VEGF production
Parent terms: is a cytokine production
Aspect: biological process
Evidence codes: IEA electronic annotation; ISS sequence or structural similarity

Genes annotated directly (6):
- ADAMTS3 (ADAM metallopeptidase with thrombospondin type 1 motif 3): involved in, IEA
- IL6 (interleukin 6): involved in, ISS; IEA
- IL1B (interleukin 1 beta): involved in, IEA; ISS
- TNF (tumor necrosis factor): involved in, ISS
- IL6R (interleukin 6 receptor): involved in, IEA
- HIF1A (hypoxia inducible factor 1 subunit alpha): involved in, IEA
